Gene list: DDX19B
Species: Homo sapiens
Database: Harmonizome dataset Pathway Commons Protein-Protein Interactions
Description: DEAD (Asp-Glu-Ala-Asp) box polypeptide 19B. DEAD box proteins, characterized by the conserved motif Asp-Glu-Ala-Asp (DEAD), are putative RNA helicases. They are implicated in a number of cellular processes involving alteration of RNA secondary structure such as translation initiation, nuclear and mitochondrial splicing, and ribosome and spliceosome assembly. Based on their distribution patterns, some members of this family are believed to be involved in embryogenesis, spermatogenesis, and cellular growth and division. This gene encodes a DEAD box protein, which exhibits RNA-dependent ATPase and ATP-dependent RNA-unwinding activities. This protein is recruited to the cytoplasmic fibrils of the nuclear pore complex, where it participates in the export of mRNA from the nucleus. Multiple alternatively spliced transcript variants encoding different isoforms have been found for this gene. [provided by RefSeq, Jul 2008] (NCBI Entrez Gene Database, 11269)
Link: http://www.ncbi.nlm.nih.gov/gene/11269
Set type: interacting protein
Association: protein-protein associations from low-throughput or high-throughput protein-protein interaction data
Measurement: association by data aggregation

Genes (780):
OLA1, NUP62, HDAC2, CCT3, BRIX1, H2BC18, HLTF, DYNC1LI2, NCAPD2, KIF4A, SMC1A, TRIM21, MRE11, CTNND1, RFC2, EIF4A2, NUP93, TSG101, SNX12, NUP153, DSP, WDR26, TUBA1C, MVP, HSP90B1,
RBBP7, H2AC7, NUP42, RPL23A, PAXIP1, USP24, EXOC2, SRP54, UBE2S, GTF3C2, PRP4K, KHDRBS1, PARP4, CAND1, FYTTD1, GSDME, ENAH, STAT3, SRSF5, SF3B4, SMARCAD1, MYCBP2, SEPTIN9, CAPG, RUVBL1,
VPS51, SND1, SNRNP40, ATR, GATAD2A, EHMT1, SRSF7, MYH9, LMO7, PRPF40A, UBA5, CNOT10, HSPA6, SHC1, SMCHD1, CNOT1, NSF, ANXA7, DIDO1, FEN1, WDR75, IPO5, ANLN, TUBB4B, CCT5,
XPO6, PSMD13, NACC1, SRSF11, RBMX, CAPZA1, TAF5L, EEF1A2, CHD3, HUWE1, RPL13, UCHL5, ARF5, PUM2, MATR3, YLPM1, DHX9, SMARCE1, TERF1, PRIM2, POLR3E, H2BC9, FANCI, RPL36, ATE1,
U2SURP, MTA2, HSPA5, EIF4G2, CTTN, RALY, AFG2B, IKBKG, SNRPA1, SRRM1, POLR2A, MAP7, HNRNPU, TRRAP, DDX5, RIF1, BCAS2, LRRC1, CDKN2AIP, GMPS, RPL4, USP39, ACTB, HNRNPC, POLE,
NUP88, RNF2, PARP1, CCNB1, H2AC13, PLEC, GPS2, RPL8, MAD1L1, SEC24C, COPS3, EXOSC6, ACIN1, TOX4, RPS18, RAVER1, IPO9, WDR59, GEMIN6, CTBP2, ARMC8, NF1, TJP1, PSMC1, PCNT,
RBM15, SMARCC1, SCYL2, SNRPD3, GAPDH, SMU1, PSMC2, TUBGCP2, DDX6, UNC45A, KTI12, CPSF2, CDC23, POT1, SLC25A6, PABPC1, MBD3, HTATSF1, EIF2B4, EXOC5, SYNCRIP, DTYMK, EIF3I, AURKA, IRS4,
KIF2C, NELFCD, GTPBP1, H3C2, TIAL1, EIF2S2, U2AF2, NAT10, PUM1, GTF2I, PCBP2, CCT2, TUBG1, CCT8, SSUH2, CDC20, DNM1L, TRIM28, YEATS4, SMC2, FHOD1, YTHDC2, CPSF3, UBE2Q1, NUP214,
EIF2D, RNF32-DT, EIF3H, DDX42, ELP1, CUL1, RACK1, UBL4A, HNRNPA2B1, RPL3, HSPA8, DDX39A, TUBB3, RPS14, PAK4, SETX, THAP1, MAP2K3, PSMD2, SCRIB, NR2F2, RBM17, FAF1, MED12L, PSMC4,
POGZ, ATM, MAP1B, POLD1, IQGAP1, INTS3, HSPD1, VRK1, ORC3, ANAPC2, EIF5B, UBE2N, LRRC47, ERCC6L, NSUN5, PRPSAP1, HELLS, TARDBP, RBBP5, ARFGEF2, KPNA1, TAF9, PLK1, HNRNPA1, MLKL,
RFX5, TCP1, SREK1, CSK, VPS36, STK24, CHD7, SFPQ, SF3B2, SNRPE, PPP1CA, RFX1, PTBP2, SUMO1, DDX46, TTK, APBB1IP, SMARCC2, RIOK1, CDC5L, NRG1, NDC80, ARGLU1, ITPK1, PPFIA1,
GULP1, BRD4, RAD21, WIZ, CDC73, H2BC14, MELK, GTF3C4, ANXA11, HBS1L, ARHGEF1, EEFSEC, BID, CTNNA1, MORF4L2, SYMPK, HNRNPD, NCOR2, VPS33B, PBRM1, SNAPC4, PABPN1, PSMC6, NUF2, TRIP13,
CHM, CS, USP48, ACACA, DCTN2, RPL12, TBL1XR1, TLN2, EIF3B, HNRNPK, HAUS7, RCOR1, PRPF19, MTA3, PARVB, ACTR2, ARCN1, ORC2, TRUB1, RBM7, PCBP1, PKP3, HSP90AA1, DPF2, MED12,
RBM14, BUB1B, NCAPG, THOC1, CHERP, LIMS1, RXRB, EHD1, NCAPH, DDX1, PNN, KIF21A, KLHDC2, NOLC1, AFG2A, H3-4, EHD4, NONO, LUC7L2, CPSF1, HNRNPH1, BRD2, SFI1, WAPL, HIRA,
PSMD1, DHX8, MAGEE2, INTS6, SUGT1, TPX2, EXOC4, H2AJ, SNUPN, RPS13, FUBP1, DDX39B, MAP2K7, TAF12, DDB1, NIBAN2, HSPB1, MLH1, RAE1, THOC2, DOCK8, GNAS, CDK1, AGGF1, H2AC6,
VPS33A, EFTUD2, CDC16, KNL1, ARF6, GNB3, SRSF1, SUPT16H, XRN2, H2BC15, SART1, H4C6, PKN2, INTS13, SMN2, TUBB1, METTL13, ANAPC1, PURA, PABIR2, SF3A1, VIM, GEMIN4, STAG2, KDM1A,
SRSF6, DNAJC13, HNRNPA0, CCT4, GTF3C1, EXOC7, SEC23A, PELP1, FUS, PRKDC, DYNC1LI1, RPL31, EEF1A1, TUBA4A, PDCD6IP, ARFIP1, PSMD12, RPS6KA4, DDX19A, EDC4, RNF130, DHX15, UPF1, TWF1, GNA14,
PUF60, RBM10, PPP2R1A, BCL7C, COPS6, PRCC, HIC2, VASP, SUPV3L1, TJP2, CDK9, ELF2, CHD1L, MED4, MSH2, CPNE3, EIF2S1, SHROOM3, DEPDC7, PICALM, ZC3HC1, EEF1A1P5, RFC5, PCF11, MORF4L1,
EPPK1, SF3B1, CNOT12, EIF3E, KANSL1, RPL19, HNRNPAB, PFKP, ECT2, ERCC1, PARVA, STAG1, DNAJA1, ANAPC7, YY1, IK, EXOSC10, SNRPB2, GATAD2B, H2BC12, DDX21, SKP1, NUCLEOLIN, ELAVL1, PRIM1,
PRKD2, BUB3, PPP2R1B, ZBTB7C, PFKM, RFC4, ZNF326, HDAC1, UBC, EIF3L, CLP1, PRKAG1, SMC4, PLRG1, PTBP1, COPA, DCTN1, ROCK2, RPS6KB2, EWSR1, POLR1C, POLR2E, LMNA, ILF2, RFC3,
SPTBN1, ABCF1, LAS1L, ILF3, B3GALT4, WDR18, H2AC20, AP3B1, EPS8L2, MPST, KPNA2, SRP72, WRNIP1, EPB41L3, SCAF8, MYBBP1A, ETV6, ACTR1A, SAP18, NBN, BAZ1A, EXOC3, PSMC5, RUVBL2, POLR3B,
CDK3, SNW1, RNF17, PRPF8, SEC31B, EIF4A3, GOLGB1, SF3A2, EIF3G, PRPF6, GSPT1, MSH6, WDR24, SNRNP70, COPS5, COPS8, NIPBL, RPS19, DDX47, SMARCB1, NCOR1, SENP3, SLC25A5, BRD8, TLN1,
SRSF3, MDN1, SIN3A, MARK2, SRSF2, TAF15, NR2C2, DOCK5, HNRNPM, KIF11, FASN, XPO7, RPS3, NFKB2, UBE2M, H2BC5, DDX41, EXOC1, H2AC19, PDLIM7, AQR, CHD4, SNRPD1, BTAF1, MAGED2,
SEC23B, USO1, POLR3A, SF3A3, HNRNPA3, DYNC1H1, TUFM, DDX3X, ACTL6A, RPS25, SMC3, SEPTIN7, TAOK1, BCLAF1, OXSR1, CHD8, EBNA1BP2, CPSF7, GTF3C5, UBN1, HNRNPR, SEH1L, COPB2, THRAP3, MAP2K2,
TNPO1, POLR3D, TNFAIP2, PTBP3, UMPS, AKAP8, SRP68, RPL24, NUP107, API5, LRRC40, HIP1R, ARHGEF2, XPO5, NUP37, RBM8A, TRAP1, CWC15, CLASP1, NPM1, BABAM1, PELO, SRP19, STAB1, H2BC12L,
YWHAE, INTS8, CSE1L, NUDC, DMAP1, PWP1, H2BC13, BZW1, COPB1, HSPA12A, TMOD3, DDX17, SRRM2, MTREX, SPEN, SNRNP200, TUBGCP3, SMARCA5, RBM45, PSMD11, G3BP2, COPG2, DNM2, INTS1, HNRNPF,
BZW2, SQSTM1, RACGAP1, PHGDH, DRG1, RPL22, TUBA3E, RANGAP1, MED16, DDX23, AURKB, RAD18, FIP1L1, ADNP, SMARCA2, BUB1, MPP2, TUBGCP4, CPSF4, MYO15B, NR2F6, RWDD2B, CDK12, USP10, SRSF4,
GTPBP4, NUP98, BRD7, RBM4, RAD50, H2AC12, SPTAN1, DIAPH3, H2AC14, BLM, CNOT3, CCT7, IPO7, TANC2, LENG9, NFIC, TPR, PSMC3, TRMT1L, AP1B1, TRIP12, RBBP4, RPLP0, TMPO, DCK,
DOCK2, GTF3C3, NUDT21, ATRX, TUBB, MIOS, ARID1A, H2AC25, PAK1, LDLRAP1, ABCF3, APP, POLA1, CHEK1, H2BC7, CSTF3, WDR5, NUP155, H3C15, DOCK1, KMT2D, CLINT1, COPG1, MAP2K4, SHOC2,
RING1, CCNT1, RANBP2, RTCB, HDLBP, PIK3R4, AHNAK, RPL7A, KPNB1, CKAP5, MAGED4, FANCD2, SF3B3, CARD10, CDC27, EIF4A1, POLA2, RBM39, PPM1D, FERMT1, MACF1, PRKD3, UFD1, KIFBP, CCT6A,
DIAPH1, LRWD1, ILK, INTS12, YBX3, POLR3H, ERAL1, AICDA, H2AC4, NELFB, ZNF638, HSP90AB1, H3-3A, PSTPIP2, XRCC6, U2AF1, WDR33, KIF27, PRPF3, ARAP1, SNRPA, ETF1, SMARCD1, PSMD3, NUP188,
UPF2, ARF4, GCN1, EIF2S3, SNX2
